# protein deubiquitination involved in ubiquitin-dependent protein catabolic process

Organism: Canis lupus familiaris
Source: Gene Ontology annotations
Aspect: biological process
Evidence codes: IBA biological aspect of ancestor; IEA electronic annotation

The removal of one or more ubiquitin groups from a protein as part of a process of ubiquitin-dependent protein catabolism.

Genes annotated directly (4):
- OTUD7A (OTU deubiquitinase 7A): involved in, IBA; IEA
- OTUD7B (OTU deubiquitinase 7B): involved in, IBA; IEA
- TNFAIP3 (TNF alpha induced protein 3): involved in, IBA; IEA
- ZRANB1 (zinc finger RANBP2-type containing 1): involved in, IEA

Identifier: GO:0071947
Parent terms: is a protein deubiquitination; part of ubiquitin-dependent protein catabolic process
